Organism: Homo sapiens
Source: ChEA3 tissue library, colon
Content: genes co-expressed with the factor in samples of this tissue

Co-expressed genes (300):
SYT14, PLD5, GDPGP1, RPSAP48, RP11-113I24.1, CCDC170, NTNG1, LRRC4C, RP5-994D16.11, APOBEC3D, WIPF3, PCDHB1, SHOX, LYPD4, VRK3, SIGLEC11, RP11-617J18.1, PCDHA5, NEUROD2, ATP1A4, AC006509.7, ZNF397, RP11-154D6.2, CIBAR1P2, SUMF1,
ZMAT5, CFAP68, BCDIN3D, LRRC37A5P, SPATA17, RP3-499B10.3, PPM1N, MSS51, C9orf85, SENP8, PHACTR3, CMB9-22P13.1, RNASEL, PCDHGA10, AC096664.1, GOSR1, SMIM12, SWSAP1, TSLIG3C, SMUG1, GJD2, ZNF268, RNF181, NMNAT1, NAP1L6P,
DPH6, TMEM105, MRPL42, TPM3P1, RP11-24B13.2, CLVS1, FBXO36, MED31, GAPDHP2, RIC8B, ZNF546, RP11-16L9.1, ZNF273, CNKSR2, RP5-878I13.1, CTB-134H23.3, IGKV1-33, NUDT8, IFI27L2, EEF1A1P24, GTF2H5, TMEM266, NOG, GAPDHP63, SLC60A2P1,
RNF168, GABBR2, C2orf68, SLC25A48, NUDT6, SINHCAFP3, GAPDHP72, OCIAD2, CSTF1, RP11-38O23.4, IGKV1-12, SLC2A4, ZNF329, RP11-567M21.3, CNNM2, IL31RA, LRTM1, NKX3-1, UQCR10, GAPDHP40, C19orf25, FAM124A, POGLUT1, PDCL, FADS3,
RPS15AP6, ZNF429, NPAT, KRT18P31, SCYL3, CXorf38, CEP43, FGF12, AC009967.3, IKBKB, LIN52, HLA-L, DHRS7B, FKBP7, BOLA2B, ANXA2P2, PPM1K, MOG, CARF, RP11-820K3.2, GBP1P1, COMMD4, TOR1A, SNAP23P1, RP11-266I3.1,
COX7B, DPP3, KLHL30, LRTOMT, RP11-484L7.1, ZBTB49, KRT8P7, LRPAP1, DOC2A, AGTRAP, RIC3, CRTAM, METTL25, NDUFB4P1, Z97634.3, SMIM7, CTSC, HEATR3, LRRC74B, RPL36AL, NDUFC1, RPL7AP66, TERB2, SLITRK4, MRPS18C,
RNF121, NCBP2AS2, NUBPL, ENO4, TMX2-CTNND1, HSD17B10, GAPDHP70, RP5-928E24.4, ATAD3C, TMA16, C11orf52, CTA-351J1.1, CIB1, XXBAC-BPG181M17.5, DYNLT2B, CFAP206, SLC66A3, NCALD, AIG1, TMEM126A, WDR20, COX16, KRT8P34, TTC39C, FTLP6,
SMIM22, CASP9, RP5-1198O20.5, MRPL32, AP000687.1, MGST2, THAP7, RHOXF2B, C5orf15, HRK, ASZ1, ANKRD39, SPATC1L, DNASE1, IGKV1D-17, RP5-862P8.3, PIP5KL1, IMP3, RP11-354K4.1, RFTN1P1, COX7A2, CACNA1A, ENPP6, RP4-569D19.5, TBL2,
ABC7-42404400C24.1, CKLF, HSP90AB3P, SLC4A1APP1, MAIP1, CFAP107, C15orf61, RP11-1021N1.1, TMED9, CRBN, DNASE2, DZANK1, AARD, IER3IP1, RP11-2I17.1, RP1-217P22.2, CRIPTO3, GABRA1, IGKV1-9, CSMD1, MYL12B, CD47, RP11-390M11.1, LRRC47, CLYBL,
WBP2NL, MMAB, RAB6C-AS1, PLA2G10, IGKV1-17, GDAP2, DAPL1, FAT3, PDHB, SIX3, NEUROD1, EFNA4, SCGB2A1, CH507-42P11.1, MESD, RP11-597G23.1, HSPA8P5, HSD17B1, PRRT3, RP11-347J14.4, RP11-217O12.1, ACOX3, ZDHHC4, ZNF280D, TCF23,
DNAAF6, TRAPPC5, POLR2L, ANP32BP1, PRR34, RP11-627K11.1, RAB7B, RP11-226E21.4, WDR93, HDAC1P2, UBE2N, LRRC28, LYPD5, TMEM25, CNFN, LGI1, IGKV6D-21, NPM1P39, LTC4S, LEMD3, LGMN, ZNF333, BLNK, IL9R, KLHL7,
SPSB1, KRTCAP2, SLC24A2, STRIP2, LCTL, CLEC16A, SNRPD1, U2AF1, PINLYP, ANKRD30B, NALF1, CHMP2B, KRT8P32, RPL7P59, CNGA1, ZNF836, RWDD3, IL32, CCL7, AGBL3, RBM22P2, SIGLEC8, BCKDHA, IL5RA, CTD-2013N17.1

Transcription factor: MIXL1 (Mix paired-like homeobox)
